# pineal gland

Organism: Rattus norvegicus
Source: TISSUES (Jensen lab), experiments channel; confidence from 1 to 5
Aspect: BrendaTissueOBO

A small, cone-shaped organ in the brain of most vertebrates that secretes the hormone melatonin.

Genes annotated directly: confidence 2, Array (753):
Polr2g, Rabggtb, Blmh, Tjp1, Ubqln1, Qdpr, Atp5f1a, Klf9, Ifitm3, Akr1b1, Tmem126b, Gabarap, Tmed2, Rraga, Fcgrt, Lrpap1, Pgrmc1, Pkm, Cyp27a1, Ncoa4, Snx4, Fbxo38, Psmb1, Gnl3, Rsad2,
Cd1d1, Arl1, Micos13, Wdfy3, Ddost, Hnrnpf, Rtcb, Ubr1, Nedd8, Tmbim6, Cryab, Scamp1, App, Lgals1, Aifm1, Eif4h, Rabac1, Alcam, Ilkap, Mgp, Mycbp2, Gns, Smn1, Gsta1, Dync1i2,
Idh1, Cdc123, Psmb6, Rack1-2, Ybx3, Cdc37, Lta4h, Gnao1, Nup88, Sart3, Celf1, Btg1, Mtdh, Vps33b, Hdhd2, Anxa5, Dbp, Sdha, RT1-Da, Me1, Fdps, Sfxn3, Rpl29, Hdlbp, Adissp,
Ormdl3, Ehmt2, Psma7, Rabep1, Igbp1, Cnn3, Ppp2r1a, Msh2, Cabp1, Slc3a2, Mgat1, Pmpca, Nfkb1, Capza2, Sult1a1, Unc119, Ctbp1, Atp6ap1, Adcy2, Ddx3x, Ugdh, Exoc2, Rpl36, Phax, Tor1aip1,
Cdc5l, Napa, Rab10, Irf7, Fkbp1a, Rps13, Lypla1, Litaf, Srsf2, Atp6v0a1, Naca, Atp6v1c1, Slc37a4, Nf1, Serbp1, Pitpnb, Socs7, St6gal1, Anapc5, Copz1, Sec62, Nr1d2, Pnrc1, Twf1, Ift25,
Slc12a5, Sec11a, Ndufs4, Vcp, Rps27l, Bud31, Rpl14, Cacna2d1, Prpsap1, Tars1, Map1lc3b, C17h5orf24, G0s2, Hsd17b8, Rnh1, Fdx1, Dtd1, Rpl23a, Chordc1, Clns1a, Zranb2, Lamp1, Oat, Srpk2, Ckmt1,
Apeh, Mapk8ip2, Abcc1, Mfge8, Becn1, Prdx3, Hspa5, Timm29, Ccnl1, Ppp1ca, Cct3, Glod4, Impa1, Ywhab, Nucleolin, Camk2b, Zmym3, Rpl13, Dnaja4, Agtpbp1, Nudc, Gnb3, Abcd3, Got1, Abhd14b,
Ssb, Dnaja2, Dzip3, Fmc1, Hsd3b7, Exoc3, Ece1, Xrcc5, Bin1, Pdia6, Sik2, Stk39, Pdia3, Cngb1, Npepps, Dars1, Prkar2b, Tra2b, Ppt1, Scp2, Psmc1, Rbp4, Ywhag, Ndufa6, Arpc5l,
Cyb5r3, Ppm1b, Cnbp, Psma6, Chmp1a, Myl12b, Ndufa9, Fkbp4, Rpl22, Ntf3, Aktip, Slc4a4, Eif5b, S100a1, Pfn1, Chga, Penk, Rhob, Map2, Nedd4, Chchd6, Cnpy2, Txnrd1, Vezf1, Auh,
Ndufc1, Kcnab2, Ptn, Tmed10, Nucb1, Rnf130, Dnajb9, Pin1, Chn1, Nup58, Cuta, Gap43, Rab5b, Snrnp70, Grpel1, Dlst, Neurod1, Scg5, Aldoc, Ptov1, Ddt, Spock2, Uqcrfs1, Atp6v1d, Txnip,
Nudt4, Rplp0, G6pd, Tmsb4x, Fstl1, Smarcb1, Aprt, Mtfr2, Ubr5, Sh3kbp1, Aldh7a1, Morf4l2, Timm17a, Pja2, Slc35b1, Prkar1b, Pcna, Stmp1, Ralbp1, Zc3h4, Ssr4, Ttc3, Atp5mc1, Eif3b, Hadha,
Map4k1, Mif, Cpsf3, Sdcbp, Nap1l4, Fn3k, Cops8, Serping1, Furin, Tcn2, Ndufa5, Rab11a, Itgb1, Pafah1b1, Nptx1, Flot1, Endod1, Kctd13, Epb41, Eif3m, Csnk2b, Gnb2, Ppdpf, Pex14, Mrps6,
Raf1, Hibadh, Ythdc1, Pcbd1, Mapk3, Grb2, Gucy1a1, Klc1, Man1a1, Map1lc3a, Eif5, Gyg1, Erp29, Slc25a10, Trim63, ENSRNOP00000040703, Pax4, Srsf5, Scarb1, Eef2, Ppp3ca, Pam, Ech1, Adgrl2, Bsg,
Sqstm1, Gaa, Fabp5, Ddx39b, Amfr, Igf1, Man2b1, Parp1, Ddit3, Psmd4, Ssbp1, Rplp2, Crp, Eif3d, Eif4e, Ube2i, Map2k2, Snd1, Ctsl, Ppp1r1a, Ctsb, Gucy1b1, Uqcrc2, Tkt, LOC100910336,
Igfbp2, Eif2s1, Cltb, Slc16a6, Hspa9, Fam162a, Glg1, Cd59b, Ylpm1, Tspo, Tomm6, Matr3, Fnta, Cd82, Mtch2, Ddc, Nolc1, Gnai2, Cyc1, Atp5mc2, Ubxn1, LOC103690022, Psma3, Ddx50, Cyb5a,
Agrn, Calu, Scg3, Crot, Bcat1, Prkar1a, Ppp2r5a, Pi4ka, Bad, Sgk1, Snap25, Ces1d, Mgst3, Psmb2, Acot7, Ppial4d, Egr1, Aplp2, Plrg1, C1r, Rps25, Gpx1, Itpr1, Bnip3l, Uba52,
LOC687780-2, Ywhae, Hspa4, Sod3, Maob, S100a10, Cnrip1, Il18, Eloc, Cox7b, Nktr, Prr13, Rps15, Plaat3, Ndufs8, Zfp106, Akap8, Grb10, Pip5k1c, Slc4a2, Glud1, Plpp1, Lxn, Mrpl3, Sem1,
Hnrnpk, Lamp2, Hspb6, Mpdz, Calr, Cluh, Pdgfra, Efemp1, Phactr4, Eif2b3, Dync1li2, Ppa2, Cstb, Srsf11, Smc1a, Tom1l2, Por, Esm1, Pigr, Pdk2, Mtfr1, Pttg1ip, Ddx46, Fryl, Plcd4,
Zfp36l1, Trim8, Gnptg, Ctsd, Kcnj14, Tex261, Vim, Sparcl1, Atp5pd, Ppp2r2a, Id2, Psmc2, Cd24, Ppp2cb, Mphosph8, Padi2, Acaa2, Brcc3, Tpm1, Selenow-2, Pnpo, Ndufb2, Idh2, Rpl10a, Tst,
Csde1, Hmgb1-2, Pkia, Huwe1, Tpm3, Amd1, Crcp, Dhx9, Ppib, Tufm, Tmem47, Sub1, Atp1a3, Fis1, Ctss, Pdha1, Akt1, Rabgap1l, Elovl5, Pitpna, Zfp423, Asnsd1, Rpn2, Use1, Pomp,
Psmc5, Snrpd3, Psme2, Ufsp2, Acox1, Prune2, Psma5, Atp5f1d, Pcbp4, Dctn1, Ezr, Ssr3, Dclk1, Krt19, Tvp23b, Tprg1l, Tulp1, G3bp2, Svop, Ndufaf3, Anxa2, Clcn3, Elob, Nup62, Zfand6,
Gadd45a, Tuba4a, Id3, Tbce, Plcl1, Prickle2, Cd74, Timp2, Hagh, Uqcc4, Ndufs7, Cyth2, Uqcc2, Snf8, Vhl, Dnaja1, Psmd11, Paip1, Plekha1, Maea, Camk2d, Mrpl11, Aldh1a1, Gosr1, Vcf1,
Rab11b, Higd1a, Mprip, Apex1, Cdipt, Rap1b, Mpc1, Nsfl1c, Chrna3, Lrrc59, Cat, Rab28, Tle5, Txnl1, Myl12a, Gtf3c1, Rchy1, Rps5, Atp5f1e, Pdhb, Hnrnpa1, Mfsd6, Spint2, Gde1, Add1,
Mat2a, Synj1, Ndufb6, Atp2a2, Chmp2a, Decr1, Anxa1, Ndufb9, Smad2, Ndufv2, Atp6v1f, Rpl15, Calm1, Hmga1, Olfm1, Mrpl13, Prkacb, Mapk14, Vps29, Nptx2, Chkb, Cr1l, Alpl, Rxrg, C1s,
Calb1, Psma1, Rab6a, Dut, Nell2, Lgals3, Ndufa3, Ucp2, Cycs-ps9, Pkn1, Cript, Snrpn, Trappc1, Slc5a6, Csad, Fkbp2, Ptprs, Ube2b, Chrnb4, Sag, Bhlhe41, Hadhb, Atp1a2, Slc6a17, Hacd3,
Alad, Nae1, Psme1, Sec61b, Ccdc141, Ccndbp1, Azin1, Acat1, Higd2a, Nmt1, Rab14, Mapk6, Dnajb1, Dync1h1, Macroh2a1, Sirt2, Ndufb5, Dynlrb1, Irf1, Sdc4, Akap12, Txn2, Ddrgk1, Mmadhc, Nxf1,
Kank2, Cand1, Aftph, Tf, Pmpcb, H2az1, Cpq, Hdac2, Serinc3, Slc2a1, Ptp4a2, Sfxn1, Hmbs, Ctdsp1, Sec31a, Ap1b1, Vmp1, Hiat1-ps1, Itm2b, Fbxo22, Hyou1, Prdx6, Cabin1, Edf1, Polr1d,
LOC100911361, Slc25a11, Ccnd2, Ptma, Eno2, Rpl6-ps1, Dpp3, Grn, Gstm1, Zfp622, Scg2, Ptpn1, Naa20, Polr2f, Rfx5, Tspan3, Idh3g, Got2, Guk1, Arf4, Rps7, Dnajc5, Slc25a17, LOC102555453, Psmd2,
Rpn1, Vamp3, Atp1b2, Ciao2b, Npm1, Map2k1, C1qbp, Hsd17b12, Dnm1, Gls, Kcnh6, Cox7a2l, Acat2, Hsd17b4, Kif13a, Pmepa1, Acsl6, Rac1, Tnk2, Cdo1, Slc11a2, Vps33a, Psma4, Prmt1, Pla2g5,
Zmym4, Pde4b, Copb1, Vamp2, Ndrg2, Cpt1b, Pcmtd2, Tecr, Ahnak, Oxr1, Phb2, Rbbp7, P4hb, Ppp1cb, Abcb6, Clpb, Eed, Ctsc, Cdh2, Col3a1, Igf2, Eef1g, Dcn, Nnt, Rpl18,
Col1a1, Tpp2, Dcaf6

Genes annotated directly: confidence 1, Array (1023):
Nr3c2, Hif1a, Serpina1, S100a4, Mrpl40, Slc25a23, Plekha8, Ccng1, Ap1s1, Ephx2, Dact2, Phf3, Akip1, Hras, Ppp1r21, Pfkp, Samd1, Naa15, Cyb5b, Coxfa4l2, Bacc1, Grip2, Jtb, Eif2ak2, Rcn2,
Gnb5, Zfp180, Eif2b5, Acsl5, Dnm2, Gnrh1, Map2k5, Itga7, Atosb, Elp4-ps1, Cnnm4, Gabbr2, Fdft1, Irf3, Mllt10, Pc, Prkcd, RT1-S3, Polr3a, Sptan1, Ralgapa1, Ppif, Hgf, Igfbp3, Snrpb,
Gnpat, Scfd1, Arl3, Hspa1b, Fance, Ak1, Pdcd10, KACB_RAT, Crem, Slc25a1, Slc1a1, Cnp, C7h22orf23, Actc1, Git1, Kpnb1, Ccnd3, Maoa, Strn4, Apoc3, Ube2a, Sigmar1, Eif4ebp1, Btg3, Ptpn23,
Irs1, Pcca, Fabp12, Trim3, Taf6, Khdrbs1, Slc6a8, Ppp1r12a, Fbxw5, Btg2, Casp2, Atrx-2, Phrf1, Spast, Eif2s3, Sh3gl3, Cidea, Hmgcs1, Bag6, Dgkz, Rb1, Cpsf4, Ca4, Stx12, Stard3,
Hsf1, C4h2orf68, Nalcn, Zfp706, Plekhm2, Dhrs7b, Pnn, Ap2s1, Ggh, Tcf4, Ptk2b, Ctsh, Lin7a, Dab2, Dcakd, Tmem59, Trappc6b, Ccdc124, Atp2c1, Dock9, Camlg, Ptms, Cacna1c, Hikeshi, Cdk16,
Tmem205, Hbp1, Nek7, Cntn4, Tubb5, Rgs4, Nubpl, Arhgap1, Anapc4, Med13l, Rnpep, Bmyc, Zfp36, Aimp2, Cnga1, Rab3ip, Fuca1, Cox6c, Ptgr1, Mylk2, Ppp5c, Rpa3, Nefh, Aif1, Nek9,
Cast, Timp1, Ctbs, Chst10, Spr, Zftraf1, Hmox2, Rfc4, Hax1, Emb, Ankib1, Idi1, Crppa, Sostdc1, Ryk, Ugcg, Map2k6, Nfib, Tp53, Pfkfb1, RT1-Ba, Ptk2, Adgrl1, Gfer, LOC102546572,
Boc, Unc50, Pdlim3, Fam219b, Limk2, Rbck1, Hnf4a, Aqr, Lysmd4, Tac1, Pcsk7, Anapc16, Gas7, Ap2b1, Cept1, Hsd11b1, Plaa, Loxl1, Cyp7b1, Scamp2, Maco1, Mrpl44, St3gal5, Ptbp1, Ppt2,
Kcna5, Krt10, Grk1, Sh3gl2, Stx8, Atg16l1, Glmn, Fhip2b, Il4r, Kcnh3, Purb, Xpnpep1, Abcc9, Zfp148, Lipa, Lamb2, Nfe2l2, Dpf1, Pdcl, Igfbp5, Psmb3, Tspan8, Mbtps2, Anxa6, Btd,
Vat1, Pacs1, Slc8a1, Trim32, Gria4, Ppard, Apbb3, Slc35a1, Sh2b1, Nrg1, Gpd2, Acsl3, Cxxc5, Apmap, Gsta4, Krt18, Mtmr10, Ptpra, Cyba, Fmod, Wdr35, Mydgf, Lep, Fhip2a, Il33,
Pmp22, Tagln3, Madd, Fkbp3, Ache, Cibar1, Pxn, Agxt, Bckdhb, Hgs, Ero1b, Gabbr1, Npr2, Dapk3, Nrn1, Blvra, Sftpb, Mdfic, Psme4, Myadm, Gamt, Plpp2, Bcar1, Nat1, Kcnj11,
Grin1, Mrps14, Pgap2, Bend3, Mrpl58, Dpy19l1, Hivep2, Eif2b4, Stx1a, Mogs, Pdyn, Trap1, Ak3, Serp1, Rassf2, Ddah1, Adap1, Lims1, Mrpl24, Hspa13, Rab4b, F2r, Pdia4, Ahcy, Amigo1,
Slc12a2, Aggf1, Pcyt2, Eef2k, Tgfb3, Nrxn3, Ifnar1, Vegfa, Igfbp6, Smc4, Crip2, Gstk1, Trhr, Ss18, Tbc1d2b, Gps1, Cxcr4, Mt3, Mrpl38, Igf1r, Ipo7, Jup, Polr3k, Stk24, Postn,
Cdh17, Capn2, Wdfy1, Eif4a2, Plin2, Mrps31, Bckdha, Sipa1l1, Pcmt1, Cpsf2, Phgdh, Ccne1, Gpr161, Arl6ip4, Ptgs1, Renbp, Cnppd1, Gstp1, Ralgds, Cptp, Ncam1, Wbp11-2, Rbpms, Errfi1, Nkapd1,
Sts, Pcm1, Jag2, Plpp3, Scn7a, Hmgb2, Stambp, Sfpq, Nipbl, Hr, Srd5a1, Pdp2, Kras, Nfia, Fam216a, Grm1, Ap3m1, Tbk1, Gfra2, Ank3, Ddx21, Rom1, Chka, Tlcd5, Zfp692,
Rabep2, Glra1, Hs6st1, Acvr2b, Adipor2, Sptbn2, Csnk1a1, Faah, Akr7a2, Gale, Mag, Sdc2, Taf10, Stk25, Pnoc, Prkaa2, Sod2, Gng8, mt-Nd6, Mcpt1l1, Kcnc2, Gipc1, Uso1, A2m, Sult2a1,
Abi2, Rorb, Mapt, Pygm, Tbp, Cox6a2, Mybbp1a, Prdm2, Myh3, Gskip, Gfap, Cyp4a1, Nckap1, Rbl2, Gria2, Anapc15, Marchf8, Ino80e, Rfc1, Casp3, Maf, Prpsap2, Scaf4, Papola, Pggt1b,
Araf, Fcer1a, Dnaja3, Apob, Bpnt1, Gsk3a, Bdnf, Tmem218, Mxi1, Ate1, Nnat, Cyp51, Myh11, Scaf8, Gstm2, Tgfbr3, Nsg1, Ifrd1, Mtarc2, Nfkbia, Rab38, Tcp11l2, Ergic1, Rps6kb1, Fam32a,
Sycn, Kdm3a, Stx5, Alg10, Asns, Dbi, Mpv17l, Map1a, Thra, Cmtm6, Flnc, Itgb7, Bloc1s2, Ncbp2, Kalrn, LOC100360507, Csrp1, Aopep, Fggy, Ppp2r2b, Eef1a2, Vcam1, Ogt, Gss, Hnf1a,
Prkce, Tmem183a, Lox, Plcd1, Top1, Kctd20, Tagln, Tc2n, Ubac2, Plcg1, Marcks, Skic8, Ybx1-ps3, Serpinh1, Zswim8, Arfgap2, Rgn, Padi4, Tubgcp4, Aph1a, Gak, Htr3a, Pdpn, Ak2, Pex2,
Mt2, Grin2c, Supt5h, Homer1, Rara, Tubb4b, Slc25a14, Pip4p1, Cnksr2, Tent4a, Cd48, Add3, Gpalpp1, Reep2, Scfd2, Dlat, Slc12a4, Pdp1, Xrn2, Zfp280d, Usf1, Ins2, Lenep, Dkc1, Mvp,
Sprr1a, Tango2, Xtbd1, Igf2r, Nphp1, Cgrrf1, Znrf1, Farsa, Psat1, Tmem53, Nup54, Ccdc88c, Nfyb, Fabp6, Cpsf7, Sord, Ccnd1, Grk6, Mthfd1, Eif2b1, Iqsec1, Nrdc, Ppp2ca, Sqle, Nqo1,
Atp6v1b2, Ptbp3, Klf10, Map3k12, Echs1, Fxyd1, Dgka, Rpp21, Map6, Ptpmt1, Icam1, Psmb9, Arrb2, Slc30a4, Id1, F1LME6_RAT, Tjp2, Ube2j2, Dusp6, St13, Tnrc6b, Gtf2b, Msmo1, Eftud2, Stat2,
Map1b, Asl, Tmpo, Safb, B4galt6, Cpt1a, C7h8orf33, Nras, Mapk8ip1, Ide, Mrpl23, Mecr, Eaf1, Pias2, Ednrb, Plekho1, Sdhaf2, Zfp426, Sv2a, Lum, Yif1a, Syn2, Acadvl, Drd3, Mtmr7,
Bcl2l1, Ube2g2, Col4a5, Gsk3b, Fam135a, Arfgap1, Pdzd11, Capza1, Tspan17, Mark3, Cyp1b1, Cp, Mapk9, Slc7a1, Alas1, Cbfb, Plcb4, Leo1, Arf5, Slc6a1, Parp2, Man2c1, Atrn, Rnf157, Brap,
Papss1, Atp2b1, Camk1, Med6, Polb, Tln1, Prlr, Crmp1, Ptpn2, Dyrk1a, Tpst2, Phb1, Csnk2a1, Celsr3, Ctsk, Crygd, Stat1, S100a8, Adprh, Pigf, Myl9, Mrpl50, Sort1, Ssrp1, Nipal2,
Cspg5, Iqgap2, Vps4a, Fn1, Arf6, Plec, Cox4i2, Cops7a, Hmgcr, Cd47, Taf9b, Tep1, Usp37, Nectin1, Jag1, Pld1, Mlst8, Krtcap2, Cyfip2, Pfkl, Or10al7, Pdzd4, Champ1, Myo1e, Gfm1,
Snn, Anp32a, Pygb, Arfrp1, Atp9a, Snap23, Gne, Mdm2, Stk38, C19h19orf53, Jun, Ppm1a, Slc16a1, Ocln, Ercc1, Akap1, Rcn3, Dhx36, Gtf2f2, Stip1, Slc27a1, Mras, Ube2g1, Psmd10, Trappc10,
Pcsk6, Ciao1, ENSRNOP00000051312, Zfp111, Kdr, Kif3c, Dnmt1, Ica1, Agtr1b, Agt, Nr2f1, Mfsd12, Spop, Slc4a7, Tbc1d23, Gpc3, Set, Pold3, Inpp4a, Acsl4, Grk2, Nop58, Ptgir, Ing4, Il13,
Rala, Cdk5rap3, Psmc3, Hsd17b10, Pnrc2, Col1a2, Gria1, St8sia3, Eci1, Mapkapk3, Pde4a, Traf3ip2, Cdk4, Ric8a, Nr4a1, Trappc3, Atp1a1, Slc25a26, C9h2orf69, Pafah1b2, Sart1, Hmgcl, M0R6H0_RAT, Aldh3a2, Dnaaf9,
C1qb, Gphn, Gng10, Mgst1, Ankfy1, Nos3, Cipc, Pdap1, Vdac1, Vps45, Il12b, Lcorl, Etfdh, Sncb, Myo5b, RT1-M3-1, Lgals3bp, Aco1, Apc, Dnm1l, Ggcx, Aagab, Mms19, Hk1, Mtrf1l,
P2rx2, Rbm10, Bpifa2f, H2ax, Serinc5, Eif2ak3, Nfix, Phf20, Flot2, Svil, Ap2a2, Slc1a3, Plat, Lss, Nr1d1, Arf1, Gse1, Thy1, Mcrs1, Cd9, Stmn1, Foxk2, Nenf, Bicd2, Ptgfrn,
Pdlim1, Gclm, Plcb1, Akap11, Gsto1, Pet100, Fer, Tns3, Minpp1, Itgae, Pdpk1, Serpinb9, Art2b, Pi4kb, Tle1, Zfp775, Ruvbl1, Rab3b, Plp1, Cdk17, Cdc34, Pisd, Ptprc, Abracl, Pex6,
Speg, Nup153, Rpap2, Bud13, Dgat1, Ift46, Tnfsf13, Klhdc3, Nfyc, Ndn, Tubb2b, S100b, Cdk13, Imp3, Ca2, Mta1, Nbl1, Timm10b, Pea15, Cacna1a, Cavin3, Rad23a, Kiaa0930, Paxx, Zfp580,
Cacna1d, Gstm3-2, Hnrnpd, Arpc4, Ralb, Hps3, Ugt1a1, Helz, Dnpep, Ndrg3, Cited2, Spon1, Klf4, Pfkm, Acadm, Lhcgr, Ppox, Foxn3, Urgcp, Cacnb2, Dlgap4, Isl2, Nr3c1-2, Alb, Cby1,
Rragb, Ephx1, Pxmp2, Fbxo2, Elavl4, Ppid, Ormdl2, Sos1, Deaf1, Tcf3, Golgb1, Ppil3, Nr1h2, Atp2b3, Acy1, Cpt2, Hk2, Plod3, Adam2, Bdh1, Gpam, Skic2, Dpm2, Wipf3, Eid1,
Wsb2, Pcmtd1, Gstt2, Aebp1, Kcnd3, Fosl2, Dbn1, Chrna7, Gdi1, Nrp1, Mfng, Npy, Il1r1, Supv3l1, Zup1, Sin3b, Rnmt, Itpr3, Cadps, Pip4k2c, Bet1l, Rictor, Slc25a20, Apod, P4ha1,
Rhoxf5, Prmt7, Mx2, Tmem214, Sds, Chd2, Dtd2, Wiz, Sirt7, Tmem69, Dglucy, Coq3, Prkcb, Sri, Kars1, Hpca, Kxd1, Arl4a, Tnfrsf21, Lztr1, Slco1a2, Rev1, Rbmx, Bgn, Wdr74,
Ghr, Rprd2, Zmat3, Tnnt2, Syt4, Pth1r, Gabrd, Dynlt1, Mrpl45, Chn2, Camkk1, Zfp326, Mrpl52, Dock8, Golga2, Pfkfb2, Galt, Insig1, Dis3l2, Ankrd24, Gas6, Pnck, Tpd52l2, Washc3, Pfdn2,
Nup98, Pias3, Lig4, Stx4, Fam241b, Sirpa, Fntb, Gria3, Ppp6c, Plod1, Rnaseh2a, Slbp, Atp2b2, Agtr1a, Ghrh, Mcm6, Ndrg4, Dusp1, Arpc1b, Vps26a, Adam17, Nup107, Emd, Fyn, Asah1,
Fra10ac1, Mtor, Atp13a1, Uchl1, Cnot2, Ndufa8, Psmd13, Tmem237, Prkaca, Rab3c, Lemd2, Pde6d, Ttc8, Septin8, Sorbs2, Smc3, Aldh2, Apbb1, Col5a2, Evl, Psmc4, Tmsb10, Dlg1

Genes annotated directly: confidence 0, Array (917):
A0A0G2K8X5_RAT, Aadat, Aatk, Abat, Abcc8, Abhd13, Acaa1a, Acadl, Ackr5, Acot2, Acp2, Acp3, Acsm3, Actr2, Acvr1, Acvr1c, Acvr2a, Adar, Adarb1, Adcy6, Adcyap1, Adcyap1r1, Adgrl3, Adk, Adra2a,
Afdn, Afp, Agtr2, Ahr, Ahsg, Aifm2, Akr1c14, Akr1c3l1, Akr1d1, Aldh3a1, Aldob, Alpi, Amacr, Ambp, Amelx, Amhr2, Ampd1, Ampd3, Anpep, Anxa3, Anxa7, Ap4s1, Apol3l1, Aqp1, Arc,
Arf2, Arhgap10, Arhgap25, Arhgef4, Arhgef7, Arih2, Arl10, Arl2, Arl5a, Arl6ip6, Arnt, Arpp21, Arr3, Arrdc1, Asb1, Asgr1, Asic1, Asic2, Atf2, Atg13, Atic, Atp12a, Atp2a3, Atp2b4, Atp4a,
Atxn3, Avp, Avpr2, Azgp1, B3galt5, B3glct, B4galnt1, B4galt1, Bcl2, Bcl2l11, Bcl2l2, Begain, Bet1, Bid, Bmal1, Bmp2, Bmp3, Bmp6, Bmp7, Bok, Bpifa2, Brca1, Bub1b, C1qc, C3,
C4bpb, C5ar1, C8b, C8h15orf61, Ca3, Cacna1h, Cacna1s, Calca, Calml4, Camk4, Camkv, Cap1, Capn3, Capn8, Casp1, Cav3, Cbfa2t2, Cblif, Cbx5, Ccdc117, Cckar, Cckbr, Ccl11, Ccl2, Ccnb1,
Ccnc, Cd200, Cd247, Cd38, Cd3g, Cd44, Cd5, Cd52, Cd53, Cd55, Cd79b, Cd86, Cdc25b, Cdc42bpa, Cdc42bpb, Cdc42ep3, Cdh8, Cdk18, Cdk5, Cdk7, Cdkn1a, Cebpb, Celf2, Cenatac, Cep104,
Ces1c, Cfd, Cfp, Cgm4, Cgref1, Chd6, Chdh, Chrm1, Chrm2, Chrm3, Chrm5, Chrna4, Ciapin1, Cit, Clba1, Cldn7, Clk3, Cma1, Cmc2, Cmss1, Cnga3, Cnih2, Cnksr3, Cntf, Cntn1,
Cntnap1, Col11a1, Col12a1, Col8a1, Comt, Copz2, Coro1a, Cox8b, Cpd, Cpg1, Cplx1, Cps1, Cpz, Creg1, Crhbp, Crhr1, Crispld2, Crlf2, Cryba1, Csap1, Csn3, Csnk1d, Cspp1, Csrp2, Cst8,
Cth, Ctnnd2, Ctps2, Cul2, Cux1, Cwf19l2, Cx3cl1, Cxcl13, Cxcl14, Cyp17a1, Cyp1a1, Cyp1a2, Cyp24a1, Cyp26b1, Cyp2b3, Cyp2c11, Cyp2c13, Cyp2c23, Cyp2c6, Cyp2d4, Cyp2e1, Cyp2g1, Cyp4a8, Cyp4f6, Cyp7a1,
Dbnl, Dcaf11, Ddn, Ddr2, Ddx39a, Defb1, Dennd3, Dgkg, Dgkh, Dhcr7, Dhfr, Diablo, Dlg2, Dlg4, Dlgap1, Dmac2, Dnajb5, Dnase1, Dnm3, Dpep1, Dpp4, Dpyd, Dpys, Dpysl2, Dspp,
Dus1l, Dusp5, Dync1i1, Ebp, Edem3, Efna1, Egr4, Eif2b2, Eif2d, Eif4e2, Emc8, Ensa, Entpd2, Erbb3, Erbb4, Ercc8, Esrra, Ets1, Eva1a, Evi5, Exoc6, Exoc7, Exosc9, F10, F1LVL9_RAT,
F1M7Z6_RAT, Fabp7, Fah, Fas, Fasn, Fbxo21, Fbxo30, Fcgr2a, Fdxr, Fen1, Fez2, Fga, Fgb, Fgf9, Fgfbp3, Fgfr1, Fgfr2, Fgg, Fhl2, Fkbp1b, Fmo1, Folh1, Fos, Foxa3, Frmd5,
Fshr, Fut1, Fut2, Gabra1, Gabra2, Gabra4, Gabra5, Gabrb2, Gabre, Gabrg2, Galm, Galnt6, Gatm, Gbp2, Gchfr, Gclc, Gdi2, Ggt1, Ghsr, Ginm1, Gip, Gja5, Gjb2, Gjb5, Gk,
Glp1r, Glra3, Gls2, Gmpr, Gna11, Gna12, Gnaz, Gng7, Gnmt, Gnrhr, Gon7, Gorasp1, Gpatch2, Gpc1, Gpc2, Gpr15lg, Gpr176, Gpx7, Gramd4, Grik2, Grik4, Grin2a, Grin3a, Grm7, Grpca,
Gsr, Gsta3, Guca2b, Gucy1b2, Gzmbl2, Hal, Hand2, Hba-a1, Hbe2, Hbegf, Heatr5a, Hes1, Hfe, Hic2, Hip1, Hipk3, Hist1h2af, Hmgcs2, Hmgxb4, Hnmt, Homer2, Hpcal1, Hpcal4, Hpd, Hsd3b5,
Hspa1a, Htr2a, Htr2c, Htr4, Htr7, Htt, Hyal2, Ifitm10, Ifngr1, Igfals, Igll1, Igsf6, Il10, Il15, Il1a, Il1b, Il1rap, Il3, Il4, Il6, Il6r, Il6st, Impg2, Ina, Inf2,
Inhba, Inpp4b, Insrr, Ints13, Irf8, Irgq, Irs2, Isl1, Isoc2b, Itpka, Ivl, Jak1, Jak2, Junb, Kat5, Kbtbd12, Kcna1, Kcna2, Kcna4, Kcnc1, Kcnc3, Kcne1, Kcnh2, Kcnj1, Kcnj15,
Kcnj16, Kcnj3, Kcnj4, Kcnj6, Kcnk1, Kcnk3, Kcnma1, Kcnmb1, Kcnn2, Kcnq3, Kctd15, Kiaa0040, Kifc3, Kit, Kitlg, Klf6, Klhl18, Klhl22, Klhl41, Klrb1a, Krt8, Kyat1, L1cam, Laptm4a, Lbh,
Lbr, Ldb3, Lepr, Lgals9, Lhb, Lin7c, Lman1, Lmna, Lmnb1, LOC100911902, LOC103689933, Lpar1, Lrch4, Lrfn4, Lrp2, Lrp3, Lrwd1, Lta, Ltbp1, Ly6c, Lyn, Lyve1, M0RCC9_RAT, Magt1, Mal,
Man2a1, Manea, Map4k4, Mapk12, Mapre1, Max, Maz, Mbl1, Med1, Med25, Med4, Mep1a, Met, Metrnl, Mgat2, Mgmt, Mgst2, Mims1, Mios, Mipep, Mkrn2, Mlh1, Mllt3, Mme, Mobp,
Mpi, Mpp3, Mpst, Mrps11, Mrto4, Ms4a2, Msn, Msx2, Mtpn, Mtr, Muc2, Mvk, Mx1, Mybph, Myc, Myh7, Myh9, Myl1, Myl2, Myl7, Myog, Myrf, Myt1l, Naga, Nat2,
Ncaph2, Ncdn, Ncs1, Ndufs1, Neo1, Neurl3, Nexn, Nfasc, Ngfr, Ninj1, Nipsnap2, Nkiras2, Nlrp6, Nme4, Nme6, Nog, Nol3, Nos1, Nos1ap, Nos2, Notch1, Nppa, Nppc, Npr1, Nptn,
Nr0b2, Nr2f2, Nr2f6, Nr4a2, Nr4a3, Nrbp1, Nrcam, Nsdhl, Nsf, Nthl1, Nup155, Nup50, Nvl, Oas1a, Ola1, Olr1, Olr59, Oma1, Opa1, Oprk1, Oprm1, Or4c52, Osbpl2, Otc, Oxnad1,
P22k15, P2rx3, P2ry12, P2ry6, P3h4, Pacsin2, Pafah1b3, Pak3, Palm2akap2, Papss2, Paqr3, Pard3, Patj, Pbsn, Pcdhb12, Pcolce, Pcp4, Pcsk5, Pdcd2, Pde2a, Pde4d, Pde7a, Pdgfa, Pdhx, Pdlim5,
Per2, Pex11a, Pf4, Pfkfb3, Pgam2, Pgr, Phaf1, Phf12, Phkg1, Phldb1, Picalm, Pigl, Pik3cd, Pik3r1, Pik3r2, Pim3, Pip, Pitx2, Pla2g2c, Pla2g4a, Plagl1, Plcb3, Pld2, Pllp, Pln,
Plscr3, Pnlip, Pom121, Pon1, Ppig, Ppip5k2, Ppp1r10, Ppp1r13l, Ppp1r15a, Ppp1r16b, Ppp1r36, Ppp1r9a, Ppp1r9b, Ppp2r2c, Ppp2r3a, Ppp3cb, Ppp3r1, Prim1, Prim2, Prkab1, Prkcz, Prl, Prl8a4, Prl8a7, Prodh2,
Pros1, Prpmp5, Prps2, Prss8, Psen2, Psip1, Pten, Ptger3, Ptgfr, Ptgis, Ptgs2, Ptpn11, Ptpn21, Ptpn3, Ptpn6, Ptpre, Ptprm, Ptpro, Ptprz1, Pts, Pygl, Pzp2, R3hcc1, Rab11fip5, Rab12,
Rab13, Rab33b, Rab3a, Rab4a, Rab8a, Rab8b, Rabggta, Rabif, Rad18, Ranbp3, Rasa1, Rasa2, Rasgrp1, Rasl11a, Rasl11b, Rassf5, Rbfox2, Rbp1, Reg1a, Reln, Ret, Rfk, Rgcc, Rgs14, Rgs19,
Rgs8, Rhno1, Rhoa, Rhoc, Rida, Rilpl2, Rims1, Ripk3, Rnase3, Rnf112, Rnf4, Rock1, Rock2, Rph3al, Rpl30, Rsph1, S100g, S1pr1, Sack1f, Samd4b, Scaf1, Scarb2, Scd, Scgb1c1, Scgb1d2,
Scgb1d4, Scgb2a1, Schip1, Scly, Scn1b, Scn3a, Scn4a, Scn8a, Scn9a, Sdc1, Sdc3, Sell, Sema6b, Semg1, Septin4, Serpinb3a, Serpine2, Serpini2, Setd6, Sftpa1, Sgk2, Sh2b3, Shank1, Shank2, Shc2,
Si, Skida1, Slc10a2, Slc12a1, Slc13a2, Slc13a3, Slc14a1, Slc14a2, Slc15a1, Slc15a4, Slc16a7, Slc17a1, Slc19a1, Slc1a2, Slc1a6, Slc20a2, Slc22a1, Slc22a3, Slc23a3, Slc24a2, Slc25a30, Slc27a2, Slc28a2, Slc29a1, Slc2a2,
Slc2a5, Slc34a1, Slc35f6, Slc3a1, Slc41a2, Slc4a1, Slc6a12, Slc6a3, Slc6a9, Slc7a3, Slc7a5, Slc9a1, Slc9a2, Slco2a1, Slfn2, Slfn5, Slk, Slx9, Smad1, Smad4, Smc5, Smcp, Smim12, Smim13, Sox13,
Sp4, Spa17, Spam1, Spire1, Spp2, Sptlc1, Srd5a3, Srgn, Ssbp2, Sstr3, Sstr4, St3gal2, St6galnac3, Stat5a, Stmn4, Stx7, Stxbp5, Sult1c3, Sult5a1, Sumo1, Suox, Svbp, Sycp3, Syk, Syngr1,
Syngr2, Sys1, Syt11, Syt3, Syt5, Tacr3, Tatdn2, Tcea2, Tcf12, Tcf21, Tdp1, Teddm1a, Tef, Tfpi, Tfrc, Tg, Tgfbr2, Tgm4, Tgoln2, Thop1, Thrsp, Tle4, Tmem101, Tmem120a, Tmem255b,
Tmod1, Tmod2, Tmsb15b2, Tmt1b, Tmtc3, Tnc, Tnni3, Tnr, Tns1, Tns2, Top2a, Tpbpa, Tpm2, Tpm4, Tpo, Trappc14, Trh, Trib3, Trpc1, Tsc2, Tshr, Txnl4b, Txnrd2, Tyro3, Uaca,
Ube2e3, Ube2q2, Ubtf, Ucp3, Ugt2b, Ugt2b35, Ulk2, Uox, Urod, Usp19, Vamp1, Vav2, Vcan, Vegfb, Vgf, Vipr1, Vom1r97, Vom2r53, Vom2r75, Vps39, Vwf, Wasl, Wbp4, Wdpcp, Wdr31,
Wdr62, Wee1, Wfdc1, Wrap73, Wt1, Xylt2, Yipf3, Ykt6, Zbtb38, Zc3hc1, Zcchc8, Zdhhc5, Zeb1, Zfp386, Zfp687, Zfp697, Zhx2

Genes annotated directly: confidence 3, Array (166):
Apoe, Ywhaq, Tcta, Ap2m1, Lpl, Tuba1a, Rps23, Rpl32, Psma2, Odc1, Rpl23, Oaz1, Cox5a, Ak4, Cdc42, Nme1, Alox15, Tsc22d1, Hba-a2, Pgk1, Oaz2, Psap, Psmb4, Ap3m2, Suclg1,
Ldhb, Pgam1, Mthfr, Ywhaz, Rps4x, mt-Nd1, Coxfa4, Gabarapl2, Adh4, Hprt1, Resp18, Rpl7a-2, mt-Co2, Eno1, Cox6a1, Ndufc2, Syp, Cds1, Mdh2, Ivd, Stxbp1, Cst3, Rpl35, mt-Co1, Acsl1,
Ptprn, Rheb, Rpsa, mt-Nd5, Rpl37l1, Rps8, Hspb1, Cox8a, Rpl18a, Rps3, Rpl13a, Ptgds, Ndufb10, Hsp90ab1, Casz1, Tomm20, Gnas, Atp6v1a, Psmd1, Hnrnpa2b1, Chgb, Ppp1cc, Aldoa, Rpl4, Churc1,
Prdx1, Eif4g2, Ywhah, Cox5b, Glul, Rpl26, Slc6a6, Rps3a, Atp5f1b, Rpl27, mt-Nd2, Tph1, Gch1, Eef1a1, Mdh1, Slc25a4, Gapdh, mt-Nd4, Rpl3, Grina, Atp5if1, Prdx2, Sparc, Pebp1, Ndufb11,
Nap1l1, Rpl27a, Sod1, Rpl17-2, Rtn1, Cd63, Dad1, Nme2, Clta, Ldha, Hnrnpu, Bex3, Canx, Ttr, Cdh22, Hbb-b1, Gnb1, Hsph1, Hook1, Clu, Pdc, Rps6, Rpl5, Park7, Hsp90b1,
Rpl9, Ckb, Rpl11, Acly, Rpl8, Akr1a1, Ndufb8, Cd81, Rpl19, Taldo1, Psmb5, Cltc, Rps2, Atp6v0c, mt-Cytb, Cox4i1, Actb, Rps11, Rpl31, Rpl24, Tpd52, Cpe, Atp1b1, Hspe1, Slc25a5,
Atp5po, Atp5pf, Copb2, Enpp2, Asmt, Gpx4, Atp1b3, Rps16, B2m, Etfa, Hspd1, Ndufb3, Rps18, Prnp, Slc25a3, Mrfap1

Identifier: BTO:0001067
Parent terms: is a endocrine gland; part of epithalamus
